Organism: Homo sapiens
Source: Enrichr library ENCODE TF ChIP-seq 2015
Set type: target genes near binding peaks of a transcription factor in ChIP experiments
Resource: http://genome.ucsc.edu/ENCODE/downloads.html

Genes (2000):
AAAS, AAR2, AARS2, AASDHPPT, ABCA11P, ABCA3, ABCB7, ABCC10, ABCD4, ABCE1, ABHD18, ABI1, ABT1, ACAA1, ACAP2, ACBD5, ACBD6, ACCS, ACO1, ACO2, ACOT13, ACOT7, ACOT8, ACP2, ACTN1,
ACTR1B, ADAM10, ADAM17, ADAT2, ADCK5, ADK, ADPGK, ADRM1, AFF1, AFG1L, AFG2B, AFG3L2, AFMID, AFTPH, AGPAT3, AIFM1, AIMP2, AIP, AIRIM, AK2, AKAP1, AKAP8L, AKR1A1, ALAD, ALDH16A1,
ALDH1B1, ALDOA, ALG1, ALG5, ALKBH4, ALKBH7, AMZ2P1, ANAPC11, ANAPC16, ANAPC2, ANGEL2, ANKRD18DP, ANKRD34A, ANKRD39, ANKRD40, ANKRD52, ANKRD62P1-PARP4P3, ANO10, ANO8, ANTXR2, ANXA7, AOPEP, AP1M1, AP3D1, AP4B1,
APBA3, APEX1, API5, APIP, ARAF, ARF4, ARFGAP2, ARFGEF2, ARFIP1, ARHGAP1, ARHGAP18, ARHGAP19, ARHGAP19-SLIT1, ARIH1, ARIH2, ARL2, ARL2-SNX15, ARL8B, ARMC1, ARMC5, ARMC7, ARPC5, ARRDC3, ARSK, ARV1,
ASB6, ASB8, ASF1A, ASH2L, ASXL2, ATAD3A, ATF7, ATG2A, ATG5, ATG7, ATM, ATMIN, ATP5F1B, ATP5F1D, ATP5ME, ATP5MJ, ATP5PO, ATP6V0A1, ATP6V0B, ATP6V0D1, ATP6V1D, ATP6V1E1, ATP6V1G1, AURKAIP1, AVPI1,
AZIN1, B4GALT3, B9D1, BAG1, BAG4, BAK1, BANF1, BATF2, BAZ1B, BBLN, BBS2, BCAS2, BCL2L2, BCL2L2-PABPN1, BCLAF1, BCS1L, BHLHE40, BLM, BLOC1S1, BLOC1S1-RDH5, BLOC1S5, BLOC1S5-TXNDC5, BMP1, BMS1, BMS1P4,
BORCS6, BRCA1, BRD8, BRIX1, BRK1, BRMS1, BRPF1, BRWD1, BSDC1, BTAF1, BTBD1, BTD, BUB1B, BUD31, BYSL, C11orf24, C11ORF48, C11orf71, C15orf61, C18ORF21, C18orf32, C19orf47, C19orf48P, C1orf50, C1orf52,
C1orf74, C20orf141, C2CD2L, C2CD3, C3, C3orf80, C5orf15, C5orf22, C6orf52, C8orf44, C8orf44-SGK3, C9orf43, C9orf78, CAB39, CAD, CAGE1, CALR3, CAMTA2, CAND1, CAPNS1, CAPRIN1, CARNMT1, CASP2, CATSPER4, CATSPERD,
CBLL1, CBR4, CBX1, CBX5, CC2D1B, CCAR1, CCDC127, CCDC138, CCDC142, CCDC159, CCDC163, CCDC167, CCDC180, CCDC28B, CCDC43, CCDC47, CCDC59, CCDC7, CCDC85B, CCDC9, CCDC90B, CCDC97, CCNB1, CCNG1, CCNG2,
CCPG1, CCT3, CCT4, CCT6A, CCT8, CD320, CDC123, CDC25B, CDC25C, CDC27, CDC37L1, CDC6, CDC7, CDC73, CDCA4, CDCA5, CDCA8, CDK11A, CDK11B, CDK19, CDK5RAP3, CDK7, CDKN2AIP, CDNF, CDS2,
CDT1, CELF1, CENATAC, CENPA, CENPBD1P, CENPF, CENPK, CENPL, CENPM, CENPP, CEP135, CEP170, CEP192, CEP290, CEP70, CERCAM, CETN3, CFAP119, CFAP20, CFAP210, CFAP298, CFAP36, CFAP68, CHAF1A, CHAMP1,
CHCHD5, CHD2, CHD8, CHD9, CHEK2, CHERP, CHGB, CHIC2, CHMP1A, CHMP5, CHTOP, CIAO3, CILK1, CIPC, CIRSR, CIZ1, CKAP2L, CLCN3, CLHC1, CLK2, CLTA, CLU, CMC1, CMTR1, CNDP2,
CNIH1, CNOT10, CNOT4, CNPY3, CNST, COA4, COA6, COG2, COIL, COMMD4, COMMD8, COMMD9, COPS2, COPS4, COPS7A, COPZ1, COQ10A, COQ4, COQ8B, COQ9, COX16, COX7A2L, COX8A, CPA1, CPNE1,
CPPED1, CPSF1, CPSF3, CPSF4, CPSF7, CRACR2A, CRBN, CREBL2, CREM, CRK, CRLF3, CRPPA, CRTAP, CSDE1, CSKMT, CSNK1A1, CSNK1D, CSNK1G1, CSTB, CSTF2T, CSTPP1, CTDSPL2, CTNNBL1, CTSL, CWC25,
CXorf38, CYB561A3, CYB5B, CYB5D2, CYBRD1, CYP26A1, CYP4V2, CYP51A1, CYTH2, CZIB, DANCR, DARS1, DARS2, DBF4, DBF4B, DBP, DCAF10, DCAF4, DCK, DCLRE1B, DCLRE1C, DCPH1, DCTD, DDAH2, DDOST,
DDX18, DDX20, DDX23, DDX27, DDX39A, DDX46, DDX49, DDX50, DDX51, DEAF1, DECR1, DEDD2, DELE1, DENND1C, DENR, DEPDC4, DEPDC5, DESI2, DET1, DFFA, DGAT1, DGKE, DHDDS, DHRS13, DHX34,
DHX38, DHX8, DHX9, DIAPH1, DIS3, DKKL1, DLD, DLL4, DMTF1, DNA2, DNAAF9, DNAJB12, DNAJB2, DNAJB4, DNAJB9, DNAJC11, DNAJC16, DNAJC19, DNAJC8, DNM1, DNMBP, DNMT1, DNPH1, DOLK, DPH6,
DPH7, DPP8, DPY19L4, DRG1, DSN1, DSTYK, DTL, DTWD1, DTWD2, DVL2, DXO, DYNC1I2, DYNC2I1, DYNC2I2, DYNC2LI1, DYNLL1, DYNLT2B, DYRK3, E2F3, E4F1, EAPP, EARS2, EBAG9, ECD, ECH1,
ECI1, ECM1, EDEM1, EDEM2, EDRF1, EEA1, EEF1A1, EEF1AKMT2, EEF1G, EFHC1, EHD1, EID1, EID2, EID2B, EIF1AD, EIF2B1, EIF2B3, EIF2B4, EIF2D, EIF2S1, EIF2S2, EIF3A, EIF3D, EIF3E, EIF3G,
EIF3I, EIF3K, EIF4B, EIF4E2, EIF4G2, EIF4G3, EIF4H, EIF5A, EIF5A2, EIPR1, ELOC, ELOF1, EMC1, EMC4, EMD, EME1, EME2, ENDOG, ENSA, EOLA1, EOLA2, EPB42, EPC2, EPCIP-AS1, EPM2AIP1,
EPRS1, EPS8L3, ERAL1, ERBIN, ERCC1, ERCC4, ERCC6L2-AS1, EREG, ERH, ERLIN1, ERLIN2, ERP29, ESCO1, ESCO2, ESPL1, ESYT1, ETFA, EXOC4, EXOC8, EXOSC4, EXOSC5, EXOSC6, EZH2, FADS1, FAF2,
FAM13A, FAM149B1, FAM162A, FAM168A, FAM199X, FAM220A, FAM227B, FAM234A, FAM76A, FAM8A1, FANCA, FANCL, FASTKD5, FAU, FBF1, FBXL8, FBXL9P, FBXO15, FBXO34, FBXO38, FBXO42, FBXO9, FBXW2, FDFT1, FEM1B,
FEN1, FGD6, FGF5, FHIP2B, FIBP, FITM2, FIZ1, FKBP14, FKBP3, FLAD1, FLJ37035, FLJ40852, FLT3LG, FLVCR1, FLVCR1-DT, FNBP4, FNIP1, FOXA3, FOXP3, FPGS, FRG1BP, FSBP, FSD1L, FTSJ3, FUCA1,
FURIN, G3BP2, G6PC3, GAA, GABBR2, GABPB1, GALK2, GALNT11, GALNT4, GAN, GAPVD1, GBA1, GCHFR, GCLM, GDF15, GDPD1, GDPD5, GFER, GGT7, GIN1, GLA, GLE1, GLG1, GMNN, GNG5,
GNPDA2, GNRHR2, GOLGA7, GOLPH3L, GORAB, GOT2, GPATCH11, GPATCH8, GPBP1, GPCPD1, GPR176, GRK4, GSS, GSTA4, GSTCD, GTF2F1, GTF2H1, GTF2H3, GTF2H5, GTF3C5, GTPBP10, GTPBP3, GTSE1, GTSE1-DT, GTSF1,
GUK1, H1-3, H2AC12, H2AC15, H2AC8, H2AZ1, H2AZ2, H2BC12, H2BC21, H3C2, H4C3, H4C4, H6PD, HACD3, HACE1, HADHA, HADHB, HARS1, HARS2, HAT1, HAX1, HBS1L, HCG11, HCG25, HCN4,
HDAC5, HDDC3, HEATR1, HEATR5B, HEBP2, HEMK1, HEXA, HEXA-AS1, HIBCH, HIF1A, HIKESHI, HILPDA, HINT1, HINT3, HIRIP3, HLCS, HMGN2, HMGXB4, HMOX2, HNRNPA2B1, HNRNPA3, HNRNPDL, HNRNPH1, HNRNPH3, HNRNPM,
HNRNPR, HNRNPUL2, HNRNPUL2-BSCL2, HPCAL1, HPD, HPS5, HRC, HSD17B11, HSPA13, HSPA14, HSPA4, HSPA8, HSPA9, HSPE1, HSPE1-MOB4, HSPH1, HTRA2, HYCC1, IARS1, IBA57, IBTK, ICAM1, ICE2, IFI6, IFITM1,
IFNAR1, IFRD2, IFT56, IGBP1, IGSF9, IK, IL4I1, IMP4, IMPDH2, INCENP, ING1, INIP, INKA2, INSIG2, INTS1, INTS12, INTS4, INTS7, IPO11, IPPK, IQGAP2, IRAG1-AS1, IRF2BPL, IRF9, IRGQ,
ISG20, ISOC1, IST1, ITGA2B, ITGB1BP1, ITPR1, IVNS1ABP, JAGN1, JMJD1C, JUN, JUNB, KANSL2, KARS1, KATNA1, KATNBL1, KBTBD2, KBTBD3, KBTBD6, KBTBD7, KCNH4, KCTD19, KDM1A, KDM4A, KHDC4, KHSRP,
KIAA1328, KIAA1586, KIF18A, KIF20A, KIF27, KIF2C, KIF3A, KIFAP3, KLC1, KLC4, KLHDC3, KLHL7, KNL1, KPNA2, KRR1, KRT18, LAMP1, LAMTOR3, LARS1, LDLR, LENG1, LEO1, LIN52, LINC-PINT, LINC00310,
LINC00526, LINC00852, LINC01530, LMAN2, LMBR1L, LMNB1, LNPK, LOC100128822, LOC100129716, LOC100129794, LOC100130581, LOC100130987, LOC100131067, LOC100133957, LOC100190939, LOC100268168, LOC100272228, LOC100288069, LOC100288842, LOC100288846, LOC100289341, LOC100289361, LOC100289561, LOC100379224, LOC100499484,
LOC100505648, LOC100505676, LOC100505826, LOC100506190, LOC100506233, LOC100506428, LOC100506649, LOC100506714, LOC100506746, LOC100506776, LOC100507250, LOC100507373, LOC100507466, LOC100507567, LOC100630923, LOC147727, LOC148189, LOC148413, LOC148709, LOC150776, LOC152217, LOC253039, LOC256880, LOC257358, LOC284385,
LOC284440, LOC284751, LOC285456, LOC285540, LOC286190, LOC338739, LOC339290, LOC344967, LOC387647, LOC388796, LOC400752, LOC401588, LOC401980, LOC440288, LOC440356, LOC643339, LOC643770, LOC652276, LOC727710, LOC728752, LOC729013, LOC84989, LOC93622, LONP1, LPXN,
LRG1, LRRC36, LRRC40, LRRC42, LRRC46, LRRC47, LRRC8E, LRWD1, LSG1, LSM1, LSM10, LSM3, LSM4, LSR, LTAP1, LTV1, LYRM9, LYSMD1, LYSMD3, MACC1, MACROD1, MAD2L1BP, MADD, MAEA, MAF1,
MAGOHB, MAGT1, MALAT1, MALSU1, MAN1B1, MAN1C1, MAN2C1, MAP1LC3B2, MAP2K1, MAP2K5, MAP2K7, MAP3K5, MAP3K6, MAP3K7, MAP4, MAP7, MAPK1IP1L, MAPK8IP3, MAPRE2, MAPT, MARCHF8, MARF1, MARK3, MARS1, MAU2,
MCIDAS, MCM3, MCM4, MCU, MCUR1, MDC1, MDM2, MDM4, MEAF6, MEAK7, MECR, MED18, MED19, MED23, MED28, MED4, MED9, MEGF8, METAP2, METTL15, METTL18, METTL25B, METTL5, MFAP1, MFN2,
MFSD11, MGME1, MGST3, MICAL1, MICAL3, MICU1, MIF-AS1, MIGA2, MIR1539, MIR1908, MIR1915, MIR199B, MIR3175, MIR3184, MIR320A, MIR3615, MIR3655, MIR3678, MIR3939, MIR423, MIR4515, MIR4519, MIR4657, MIR4690, MIR611,
MIR636, MIR770, MIS18A, MIS18BP1, MISO1, MKRN1, MLH1, MLLT10P1, MMAA, MMAB, MMACHC, MMUT, MNS1, MORC3, MORN5, MPP1, MRFAP1, MRNIP, MRPL10, MRPL12, MRPL17, MRPL2, MRPL22, MRPL24, MRPL27,
MRPL30, MRPL33, MRPL34, MRPL39, MRPL4, MRPL48, MRPL49, MRPL54, MRPS14, MRPS16, MRPS22, MRPS26, MRPS30, MRPS33, MRPS34, MRRF, MRTO4, MSRB1, MTA2, MTERF1, MTF2, MTMR10, MTMR12, MTMR9, MTOR,
MTR, MTRES1, MTRF1L, MTRFR, MTX2, MVD, MVK, MYBBP1A, MYCBP2, MYH7B, MYL6, MYLIP, MYO18A, MZT2A, MZT2B, NAA15, NAA38, NABP2, NACA, NADK2, NADSYN1, NAE1, NAPA, NARF, NARS1,
NAXE, NBR2, NCAPG2, NCBP1, NCBP2, NCEH1, NCOA4, NCSTN, NDC1, NDFIP1, NDUFA1, NDUFA11, NDUFA2, NDUFA8, NDUFAB1, NDUFAF1, NDUFAF4, NDUFB10, NDUFB11, NDUFB7, NDUFB9, NDUFS5, NDUFS6, NDUFS7, NDUFV1,
NDUFV3, NEDD4, NEK8, NEURL2, NFU1, NFYA, NFYC, NGRN, NHERF1, NIPSNAP3A, NKIRAS1, NKTR, NME1, NME1-NME2, NOB1, NOC4L, NOL11, NOL8, NOL9, NOLC1, NOP10, NOP14, NOP53, NOP56, NOSIP,
NOTCH1, NPAT, NPM1, NR2C1, NR6A1, NRDC, NSL1, NSMCE1, NSMCE2, NSMCE3, NSRP1, NSUN6, NT5C, NTHL1, NUDCD1, NUDT17, NUDT19, NUDT21, NUDT5, NUDT9, NUP188, NUP35, NUP42, NUP50, NUP62,
NUP85, NUP98, NUSAP1, NUTF2, NVL, NXF1, OAF, OCIAD1, ODAD4, ODF2, ODR4, OGA, OGG1, OIP5, OLA1, OPA1, OR2L13, ORC5, OS9, OSBP, OSGEP, OSGEPL1, OSGIN1, OTUD3, OTUD5,
OTUD7B, OVCA2, OXR1, P2RX4, P3H1, P4HA1, P4HB, PA2G4, PAFAH2, PAGR1, PAIP2, PAK1IP1, PANK2, PANK3, PAQR8, PARK7, PARL, PARPBP, PATL2, PAXBP1, PBXIP1, PCBD2, PCBP1-AS1, PCCB, PCGF5,
PCLAF, PCNA, PCNA-AS1, PCYT1A, PDCD6IP, PDE4A, PDIA4, PEBP1, PEMT, PEX1, PEX11G, PEX12, PEX13, PEX26, PEX3, PEX6, PFDN1, PFDN4, PFKFB4, PGAP2, PGBD1, PGBD2, PGLS, PHAX, PHF19,
PHF6, PHIP, PHOSPHO2, PHOSPHO2-KLHL23, PHTF2, PIAS1, PIBF1, PIERCE2, PIGB, PIM2, PIP4K2C, PITPNB, PJA2, PKN2, PKN3, PLA2G15, PLAU, PLD3, PLK1, PLK4, PLOD3, PLS1, PMFBP1, PMS2, PNMT,
POFUT3, POLA2, POLD1, POLE3, POLG, POLR1G, POLR1H, POLR2A, POLR2E, POLR2H, POLR3A, POLR3B, POLR3D, POLR3GL, POLRMT, POMGNT2, POP1, POP4, POP7, POT1, POU2F1, PPARD, PPIG, PPIH, PPIL4,
PPME1, PPOX, PPP1CB, PPP1R14A, PPP1R15B, PPP1R2, PPP2CA, PPP2CB, PPP3CB, PPP4R3B, PPP6C, PPWD1, PQBP1, PRC1, PRCC, PRDM4, PRECSIT, PRELID2, PRKAB1, PRKAG1, PRKAR2B, PRKCI, PRKCSH, PRKDC, PRMT7,
PRMT9, PROCA1, PRORSD1P, PRPF19, PRPF6, PRPF8, PRPH2, PRPS1, PRPSAP1, PRR14L, PRRC1, PRRC2C, PSMA5, PSMC3, PSMC4, PSMC6, PSMD5, PSMD9, PSME3IP1, PSPH, PSRC1, PTCD1, PTDSS2, PTER, PTGER1,
PTGER3, PTH1R, PTP4A2, PTPN22, PTPN9, PUM1, PUS7, PWP1, PYGO2, R3HCC1, RAB10, RAB11B, RAB18, RAB1A, RAB2B, RAB30, RAB5A, RAB5B, RAB6A, RAB8B, RABEPK, RABGGTA, RACGAP1, RACK1, RAD1,
RAD50, RAD51, RAD52, RAD9B, RADIL, RAF1, RALBP1, RALGAPB, RANBP10, RANBP3, RANGAP1, RAP2C, RAPGEF6, RBBP4, RBL1, RBM10, RBM12, RBM12B, RBM14, RBM14-RBM4, RBM17, RBM18, RBM22, RBM3, RBM34,
RBM48, RBM7, RBM8A, RCC1, RCCD1, RCHY1, RCL1, RECQL5, REPS1, REX1BD, RFC1, RFC2, RFC4, RFWD3, RGL2, RHOT2, RHOV, RIDA, RIF1, RIOK1, RLF, RMDN1, RMDN3, RMND1, RNASEH1,
RNASEH1-DT, RNASEH2C, RNASET2, RNF113A, RNF139, RNF141, RNF146, RNF168, RNF216, RNF216P1, RNF25, RNF34, RNF4, RNGTT, RNU11, ROCK1P1, ROM1, RPA2, RPL11, RPL13A, RPL13AP5, RPL17, RPL17-C18orf32, RPL18, RPL22,
RPL23, RPL23A, RPL26, RPL26L1, RPL27, RPL27A, RPL3, RPL32, RPL34, RPL35, RPL35A, RPL36, RPL36AL, RPL37, RPL37A, RPL38, RPL39L, RPL41, RPL5, RPL6, RPL7, RPL7L1, RPL8, RPLP0, RPP14,
RPP40, RPS10, RPS10-NUDT3, RPS13, RPS14, RPS15, RPS15A, RPS16, RPS19, RPS20, RPS26, RPS27L, RPS3, RPS3A, RPS4X, RPS6KB1, RPS6KB2, RPS6KC1, RPS7, RPSA, RRAGC, RRM2, RRM2B, RRS1, RSBN1,
RSL1D1, RSPRY1, RSRC2, RSRP1, RTCA, RTL8A, RTN3, RUBCN, RUSC2, RUSF1, RWDD1, S100A13, S100PBP, SAAL1, SAC3D1, SACK1A, SAE1, SAFB, SAGE1, SAMHD1, SAP30BP, SAR1A, SAV1, SCAF1, SCAF11,
SCAF8, SCAMP1, SCAP, SCARNA2, SCLT1, SCN9A, SCNM1, SCRN3, SDCBP, SDHA, SDHB, SDSL, SEC14L1, SEC16A, SEC22B, SEC24A, SEC24C, SEC61B, SELENOT, SENP2, SENP5, SEPSECS, SEPTIN2, SERAC1, SERBP1,
SERPINB9, SERTAD1, SESN2, SETD1A, SETDB1, SETDB2, SF1, SF3A3, SF3B2, SF3B3, SF3B5, SF3B6, SFI1, SFT2D2, SGO1, SGTA, SH2D3A, SH3BGR, SHARPIN, SIKE1, SIRT1, SIRT2, SIRT4, SIRT5, SIRT6,
SIVA1, SIX5, SKIC3, SLC19A1, SLC1A4, SLC25A13, SLC25A16, SLC25A19, SLC25A32, SLC25A37, SLC25A4, SLC25A40, SLC25A44, SLC25A51, SLC25A53, SLC26A6, SLC29A1, SLC29A2, SLC30A5, SLC30A6, SLC33A1, SLC35A4, SLC35A5, SLC35B1, SLC35B2,
SLC35E3, SLC37A4, SLC39A11, SLC39A3, SLC39A9, SLC3A2, SLC40A1, SLC43A1, SLC4A2, SLC60A2, SLC7A6OS, SLC9A8, SLC9C2, SLX4IP, SMAD4, SMDT1, SMG5, SMG8, SMG9, SMIM11, SMIM12, SMIM13, SMIM14, SMIM15, SMIM7,
SMIM8, SMPD2, SMYD3, SNAI3-AS1, SNAPIN, SNF8, SNHG1, SNHG11, SNHG20, SNHG3, SNHG5, SNHG6, SNHG8, SNORA57, SNORA68, SNORD98, SNRNP70, SNRPA, SNRPA1, SNRPD1, SNRPD2, SNRPE, SNRPF, SNX10, SNX11,
SNX14, SNX15, SNX17, SNX3, SNX5, SOCS4, SON, SPAST, SPATA33, SPC24, SPCS2, SPECC1, SPG11, SPHK2, SPI1, SPMIP8, SPNS1, SPRTN, SPRYD4, SPTAN1, SPTLC1, SPTLC2, SQLE, SREBF2, SREK1IP1,
SRM, SRP54, SRP68, SRRM1, SRRM2, SRRT, SRSF10, SRSF11, SRSF2, SRSF9, SS18L2, SSBP1, SSNA1, SSR1, SSU72, ST3GAL5, ST7, STAM, STARD10, STAT2, STAT3, STAU2, STIL, STIM2, STK36,
STK38, STK4, STKLD1, STX10, STX3, STX4, STXBP3, SUCO, SULT1C5P, SUPV3L1, SURF4, SURF6, SUV39H2, SWSAP1, SYCE3, SYK, SYMPK, SYS1, SYS1-DBNDD2, SYVN1, TADA1, TAF11, TAF12, TAF13, TAF1A,
TAF1B, TAF1D, TAMM41, TAOK2, TAS2R38, TATDN1, TATDN3, TBC1D13, TBC1D14, TBC1D31, TBCA, TBCE, TBL2, TDP2, TEC, TEKT4P2, TERF2IP, TFB2M, TFE3, TFRC, TGS1, THAP1, THAP2, THAP5, THAP6,
THNSL1, THOC5, THRAP3, TIGD4, TIGD5, TIMELESS, TIMM10, TIMM13, TIMM44, TINF2, TIPARP, TIPIN, TIPRL, TK1, TLCD1, TLE3, TLR6, TMBIM4, TMBIM6, TMC7, TMCO1, TMCO6, TMED1, TMEM120B, TMEM123,
TMEM128, TMEM135, TMEM138, TMEM14C, TMEM179B, TMEM18, TMEM183A, TMEM183BP, TMEM185B, TMEM192, TMEM205, TMEM208, TMEM234, TMEM243, TMEM258, TMEM263, TMEM35B, TMEM39A, TMEM39B, TMEM41A, TMEM62, TMEM68, TMEM87A, TMEM94, TMEM97,
TMSB4X, TMX1, TMX4, TNFRSF8, TNPO3, TOMM20, TOMM34, TOMM6, TOMM7, TOX4, TPCN1, TPD52L1, TPGS2, TPI1P2, TPK1, TPT1, TPX2, TRADD, TRAF6, TRAF7, TRAM1, TRAPPC6B, TRIAP1, TRIM23, TRIM37,
TRIM41, TRIM56, TRIM59, TRIR, TRMO, TRMT61B, TRPC4AP, TRPM4, TSEN15, TSEN34, TSFM, TSGA10, TSLIG3C, TSPAN17, TSPAN3, TSTD2, TTBK2, TTC13, TTC16, TTC21B, TTC28-AS1, TTC31, TTC4, TTLL4, TUBA1C,
TUBAL3, TUBD1, TUBGCP3, TUFM, TUG1, TWSG1, TXLNA, TXLNG, TXNDC16, U2AF1L4, U2AF2, U2SURP, UAP1, UBA52, UBAC2-AS1, UBAP1, UBAP2L, UBE2B, UBE2D4, UBE2I, UBE2K, UBE2Q2P1, UBE2Z, UBE3A, UBE3D,
UBE4B, UBFD1, UBL7, UBLCP1, UBOX5, UBQLN1, UBR1, UBR2, UBTF, UCKL1-AS1, UEVLD, UFSP1, UFSP2, UGP2, ULK3, ULK4, UNK, UPF2, UPF3A, UPF3B, UQCC3, UQCRC1, UQCRC2, URGCP, URM1,
USP14, USP28, USP35, USP37, USP5, USP53, USP8, USPL1, UTP18, UTP25, UTP6, VAPA, VCPIP1, VIRMA, VKORC1, VPS29, VPS35, VPS36, VPS37C, VSIR, VTA1, VTRNA1-1, WARS2, WASF2, WASHC5,
WBP2, WDCP, WDHD1, WDPCP, WDR18, WDR19, WDR31, WDR4, WDR44, WDR55, WDR70, WDR76, WDR89, WDSUB1, WDTC1, WIPF2, WRAP53, WTAP, WWOX, XPC, XPO1, XRCC6, XRN1, XRN2, XRRA1,
XTBD1, XYLB, YBEY, YDJC, YIPF5, YJU2, YME1L1, YTHDC1, YTHDF3, YWHAE, ZBED5, ZBED8, ZBTB11, ZBTB33, ZBTB35, ZBTB39, ZBTB43, ZC2HC1C, ZC3H10, ZC3H12C, ZC3H15, ZC3H3, ZC3H4, ZC3H6, ZC3HAV1,
ZCCHC8, ZCCHC9, ZDHHC13, ZDHHC5, ZFAND6, ZFAS1, ZFP1, ZFPL1, ZMPSTE24, ZMYM6, ZNF106, ZNF136, ZNF140, ZNF142, ZNF143, ZNF160, ZNF165, ZNF174, ZNF189, ZNF195, ZNF202, ZNF212, ZNF215, ZNF225, ZNF24,
ZNF253, ZNF26, ZNF266, ZNF268, ZNF271P, ZNF281, ZNF282, ZNF292, ZNF3, ZNF324B, ZNF335, ZNF37BP, ZNF384, ZNF385A, ZNF391, ZNF398, ZNF408, ZNF414, ZNF417, ZNF425, ZNF428, ZNF432, ZNF436-AS1, ZNF442, ZNF45,
ZNF460, ZNF48, ZNF484, ZNF485, ZNF497, ZNF510, ZNF512, ZNF521, ZNF526, ZNF543, ZNF546, ZNF554, ZNF555, ZNF561, ZNF564, ZNF566, ZNF575, ZNF582, ZNF589, ZNF611, ZNF614, ZNF655, ZNF674, ZNF689, ZNF700,
ZNF706, ZNF707, ZNF709, ZNF714, ZNF718, ZNF764, ZNF770, ZNF780A, ZNF785, ZNF786, ZNF789, ZNF823, ZNF837, ZNF84, ZNF846, ZNFX1, ZNHIT1, ZNHIT6, ZSCAN12, ZSCAN25, ZSCAN26, ZSCAN30, ZSCAN32, ZW10, ZZEF1

Gene list: KAT2B K562 hg19
